Status Epilepticus
Homo sapiens, Harmonizome dataset CTD Gene-Disease Associations

Link: http://ctdbase.org/detail.go?type=disease&acc=MESH:D013226
Set type: disease
Association: gene-disease associations by manual literature curation
Measurement: association by literature curation

Genes (1175):
CNR1, PDXK, ABCB1, NTF3, FOS, PNPO, BECN1, AQP4, SNTA1, TNF, KCNMA1, DMD, KCNK5, NGF, HSPB1, HMOX1, CDH2, EPO, JUN, NOS1, NOS2, LAMP2, SLC8A1, SLC8A3, CCR10,
GRM5, GRM1, EIF2S1, VEGFA, ANK3, SCN8A, BDNF, ATP2A2, GAP43, PTGS2, CRH, RET, CAT, SSTR3, SSTR2, SSTR5, SSTR4, GRIA2, GDNF, MEF2C, CCL2, CCL3, CASP3, CASP1, CASP8,
SSTR1, JUNB, JUND, ABCC2, SRC, EIF2AK3, EIF2AK2, NTRK2, NTRK3, CD40, SLC12A5, CCR2, CCR3, CCR7, CCR8, CCR9, IL1RN, PTK2B, IL1B, BCL2, IL6, MAPK3, MAPK1, DRD2, DRD1,
CYP3A4, SOD2, GABRA1, PRL, IFNG, NR3C1, BAX, NPY, PENK, AGT, GFAP, SOD1, TAC1, HSPA5, EGR1, TP53, SLC22A2, MAPK8, CREB1, EDN1, RELA, DDIT3, GABRG2, CCND1, POMC,
TH, CYP1A2, NFKBIA, GAD1, ICAM1, ALB, CYP2E1, GSK3B, CYP1A1, NFKB1, CXCL8, BCL2L1, TGFB1, PARP1, GAL, ABCC1, CASP9, APP, OPRM1, MAPK14, NOS3, AKT1, HTR2C, CCL5, CYP3A5,
GABRB3, LHB, CDKN1A, INS, HMGCS1, GSTP1, FAS, CYP2D6, DUSP1, EGFR, LEP, ARC, MAOA, MAOB, IL10, SERPINE1, GRIN2A, CYP2B6, GAD2, IL1A, FOSB, IL2, CTNNB1, ACHE, NFE2L2,
EGR2, GABRB1, MYC, CXCL10, GABRB2, SULT1A1, CYP2C9, CDKN1B, REN, VIM, NR4A1, FGF2, COMT, GCLM, CXCL1, TRH, CALCA, IGF1, CTSL, GABRA4, GSTM1, CASP7, AVP, ADORA1, NR0B2,
PRKCD, GCLC, ATP1A1, HIF1A, CYP2C19, TLR4, GNAI2, PPARG, XDH, CALR, GRIA1, GRIN1, VCAM1, CDK2, MAPT, FN1, GSTM2, CYCS, GRIN2B, UCP2, HSPA1A, CDH1, PPARA, S100B, GABRA2,
CTSD, ALAD, HSP90AA1, CYP2C8, SYN2, PLAT, PPP3CA, EDNRB, S100A9, NPPA, DEPP1, COL1A1, BCHE, NUPR1, SLC6A4, ADORA2A, MPO, TNFSF11, GLUL, CHRNA4, PRKCE, S100A8, PRKCB, ALDH1A1, CSF2,
ODC1, TNFRSF11B, NR1I2, RAC1, ANXA5, HOMER1, PPP1R1B, MMP3, SLC7A11, ASNS, OXT, FOSL1, TAGLN, CFTR, IL4, GAPDH, PON1, ALDH2, CP, PDYN, MAPK9, SLC3A2, GABRD, SLC6A2, GSR,
MMP9, HMGCR, MT1A, CEBPB, CRYAB, IGFBP3, TIMP1, KCNH2, MMP13, PPARGC1A, ATF3, XBP1, BNIP3, BIRC5, PLA2G4A, TRIB3, PRKCA, ABCG2, CPT1A, UGT1A6, MAP2, NTS, PTK2, CAV1, LPL,
CYBA, STAT3, CYBB, MKI67, UCP1, SCD, MMP1, CHRM1, ADRA2A, INSR, COL1A2, AIFM1, IL18, FGFR1, RRM2, GRIK2, CASP4, ABCC3, EGF, PGD, SIGMAR1, CCNA2, GJA1, CLU, CHRNB2,
BAG3, MCL1, IGFBP5, PLD1, SLC23A2, CHORDC1, IL12B, XIAP, ANGPTL6, HSPD1, PCNA, SNCA, SLC22A5, UNG, TPD52L1, CAMK4, PER1, GADD45A, RGS2, CDK4, CKB, DRD4, GSTA1, CREM, RGS4,
FSHB, GPX1, GPX2, DRD3, CDC6, CD14, CD44, APEX1, GABBR1, DCLK1, TIMP2, CCNE1, ESR1, ACTA2, MSMO1, ASS1, CYP2A6, DUSP6, SLC1A1, FABP1, SLC22A1, G6PD, BAD, STC2, RB1,
IER3, NQO1, MBP, DNAJB1, GEM, SLC22A7, GRIN2C, GABRA5, CBS, BMP8B, ITGAM, NR1I3, FOSL2, CXCL2, CCNB2, TXNRD1, HMGCS2, ABCC4, TFRC, LDHB, ST13, RELN, GRIA3, BMP4, SREBF1,
GPX3, HSPA1B, RPA2, PRKCG, ABCB11, CAMK2A, ECH1, ERN1, RASD1, CDKN2C, TJP1, RCAN1, NPY1R, SPARC, AREG, G6PC1, BIRC3, UGT1A1, ATP5F1B, CCND2, EGR3, TNFRSF1A, VLDLR, TNFSF10, IGFBP1,
KCNN2, PDGFB, RAMP2, AHR, FGF1, POR, CRP, CCNA1, MTHFD2, OPRK1, CASP6, GPT, CHRNE, S100A4, PVALB, PHYH, PKM, HSPA8, PMAIP1, CCN2, KLF4, ARL4C, GABBR2, SLC1A2, THBS1,
PTGS1, CYP1B1, CD36, SORT1, CYP19A1, SOCS6, PTEN, PPL, CHAC1, IFRD1, CITED2, LSS, HRH1, ITPR1, APOE, HSPB8, GADD45B, TLR2, TNFRSF10B, SLC6A3, EPHX1, SERPINA3, AOC1, FASLG, HERPUD1,
ANGPTL4, FKBP1B, TRHR, SPHK1, BDKRB2, CALB1, WIPI1, ANXA1, CCND3, IDI1, F2, CCK, PRLR, ALAS1, CCNE2, PPP1R15A, BDKRB1, SERPINI1, CA2, CASP12, NR4A2, GNAS, ADIPOQ, AVPR1A, MRPL18,
GABRE, ADCY5, SYN1, TPM1, STAR, EIF4EBP1, SIRT1, INHBE, CALM1, NFIL3, DHFR, VGF, ITGA2, SLC22A4, GRN, MGST2, NUCLEOLIN, FASN, UCHL1, SLC22A3, CX3CL1, PRKAG2, F3, HSPA4, SREBF2,
ARHGDIA, MIR93, GSTT1, ABAT, PHLDA2, GHRL, CTSB, HGF, ACO2, GSK3A, MAP2K1, ADRA1B, ATF4, SLC2A1, GRIK5, KIF20A, KLHL27, B3GALNT2, CCDC93, TM4SF1, ACSL6, ANXA3, TNC, VNN1, ALPP,
GABPA, LZTFL1, GPC1, NID1, HIGD1A, ENC1, HTR1A, OGFOD1, TGIF1, LAMB1, GLDC, HTR2A, GSTA2, RARA, RHOA, NES, SPP1, SHMT1, HMGB2, SQSTM1, ALOX5AP, LBP, GLS, KNG1, ABHD3,
ORM1, FOXO1, KPNA2, MMP2, CTSK, HTR1B, COL18A1, CHAT, AXIN2, GOT2, PDLIM7, COL5A3, ARG2, SST, IHH, ATP8B1, CSRP3, HRAS, GH1, FGA, NFKB2, ITPKA, TIMM17A, UGT2B17, PPIF,
FMO2, IRS1, CCN1, PSEN1, SDC4, MYL9, ELK1, CCR5, TXNIP, KRT8, HEXA, GNAI3, ABCC6, GOT1, SYT7, CDADC1, RNF125, CDKN1C, TIPARP, MAP1B, CRHR1, CYB5A, SERPINB1, PIAS1, KCNJ6,
PLCB1, COL3A1, GCH1, HMGB1, SLC2A3, MDM2, NGLY1, CHEK2, NARF, KLF5, FYN, TRPV1, ADRB2, SLC16A1, TGFB2, RXRA, KDR, SRM, PDIA6, PDIA3, ME1, MTOR, ABCA1, ALDOC, SDF2L1,
CLIC4, SNAI2, CCNB1, HTR6, SOCS3, SOD3, SLC22A6, PLG, SLC20A1, AR, PEBP1, RPS6KA3, NCF1, SUMF1, IKBKB, GSTA3, DDX21, CD151, SESN2, TGM1, POSTN, PER2, PLAUR, E2F1, BMAL1,
NPPC, HPCA, MIB1, MARCKS, SOCS7, MTERF2, KRAS, DBH, NOL3, CD47, BID, PDK1, PDCD4, CD38, MAP2K6, LTF, SP1, MGMT, LEPR, CHEK1, P2RX4, ATP5F1D, UBE2B, LMO7, NPR1,
BLNK, PNPLA3, HBEGF, BCL3, NR2F2, NACC2, AP3M1, FBXO30, TRPV6, NFATC3, TGFBR2, MKKS, MAFF, DNAJC8, PHF13, TF, CYP11A1, GNS, RHEB, MAGED1, PPP4R3B, H2AX, TOP2A, TNFAIP3, IGF1R,
KLHL24, PHB1, FABP4, CHRM3, ADIPOR2, GPD1, CYB5R3, CLPX, PJA2, JADE1, ITGB1, CDC25B, THRSP, TGFB3, STAT1, TAAR1, ACSS2, APAF1, EGLN3, REL, MEF2A, SOX11, DECR1, RPS6KB1, ANXA2,
EPHX2, BBC3, CISH, DUT, LAMC2, ACSL4, LPIN1, CYP24A1, CYP2C18, CMTM6, FADS2, USPL1, ADM, ZCCHC7, PER3, CXCL12, HDAC1, NEFH, PDE4B, JAK2, PSMC3, NEDD4, LIF, ZEB1, RORA,
CKM, SLC2A5, GABRA6, ART3, CD86, SNTG2, NGRN, IL2RA, RND3, IL6R, NT5E, MCM7, CLDN4, ACTA1, CAPN1, PIK3R3, HRK, DNAJA2, CDK5, BCL10, ATF2, NFKBIZ, PROS1, NREP, TXN,
SLC17A7, CLK4, CTPS2, EIF4G3, AZIN1, KCNJ8, GSTA4, NOX4, ZFAND2A, KYAT1, NRP1, MCM2, RYR1, CHRM5, BMP7, HEXB, PON2, RGS17, ARIH1, ATG12, MLLT3, MPDZ, HPGD, PBK, F10,
ENTPD5, TES, SORL1, AFP, UBTF, MRAP, UBC, TKT, CBR3, MAP1LC3B, HSP90AB1, DIS3, EFNA2, SKA2, CDK1, PDK2, PCSK5, LOXL2, PHLDA1, EFNA1, AURKB, ROCK2, CDCA5, RAB31, CHCHD10,
PKIA, AQP2, SMTN, COL15A1, WFS1, UGCG, PDIA4, ITGB2, NRG1, S100A10, PFKFB3, HSP90B1, RYR2, ADCYAP1, CACNA1I, ZBTB16, SMC2, TK1, SENP7, AFMID, TOMM40, BAIAP2, GNAT1, RAN, FADS1,
FKBP5, SELE, KIFC1, BACH1, CTH, MMP7, NFATC4, SLC52A2, PRDM2, SLC9A3, P4HA1, ELF3, CAPN2, CPPED1, RIOK2, CES1, SLC18A2, CD55, CAMK2D, ARRB2, ATF6, ABCC5, ACSL5, TMPRSS2, GDPD3,
SLC20A2, KCNJ3, HES5, OSBPL1A, NCALD, HIBCH, TUFM, CENPN, ABL1, ABCG1, DUSP5, IL12A, ERBB2, GADD45G, KLF6, EZR, TFAP4, CCDC50, ACBD5, FNDC3A, IL15RA, HPS1, EIF3C, BMI1, PCP4L1,
PRNP, NOX1, CLK1, CD63, HADHB, ADORA2B, NR1D1, THBD, IRS2, SOCS2, IL1R2, GSTM3, EDNRA, PROSER3, DIPK1C, NFXL1, DCUN1D5, PRKG1, FOXA2, HHEX, TARS1, AKAP1, HEBP2, PNPLA8, ACTB,
ID2, RPS6, EEF1A1, P4HB, IL6ST, AGTR1, SERPINH1, HADH, TM9SF2, STK40, ATM, TEX261, LDB2, SLC66A1, SEMA3E, TMEM106C, PSMB9, EFNB2, FMO5, CASP2, C3, GUSB, PMP22, CSF1, AP1S1,
PGM3, NUDT4, PIGR, ATP6V1B2, NUP58, RBMS1, PDE4A, CEBPD, HSPA9, MAPKAPK2, TNFSF9, CSNK2A1, SCNN1A, PSAT1, PRKAA1, NPM1, PLXNB1, PCSK1N, SUGT1, GAMT, HOPX, HSD17B4, B4GALT1, BRCA2, NR3C2,
SLC33A1, IL3, PRR16, RRBP1, SLC41A2, GPSM1, HJURP, SLC25A4, ARG1, AANAT, RUNX2, ATP1B1, CEP20, RND1, SLC25A20, PPP2CA, ACBD3, CMPK2, SPTLC2, SLC38A4, CYLD, P4HA2, CRY1, OAF, KCND2,
TNFRSF11A, MYH7, PIM1, TFPI, DNAJC15, SEH1L, SDAD1, GPR88, PRRC2A, CDKN2B, MGLL, JPT1, UBE2D3, NOP56, PKP2, ENPP3, CLIP1, ELOVL3, MAPK10, AK4, MYBL2, SLC11A2, CDKN3, TSPO, ATP7A,
ACACB, CDCA8, ECHS1, RNASE4, RBL1, DMAC2L, FZD4, SLC19A2, TCF3, DPYSL3, BCR, GFRA2, GLS2, LIN7B, APBB1IP, DDX10, PBX3, RO60, LYPLAL1, NIN, NUFIP2, CYP27A1, KLF9, HSF1, ACLY,
GHR, UGT1A3, PHLDA3, SPTAN1, IGFBP2, NEFL, SLC13A2, PPP3R1, NFE2L1, SPARCL1, ARID1A, GBP1, IL13, YWHAE, VASP, CEACAM1, ACACA, UGT2B15, ADCY8, GRM3, SLC6A1, SLC17A8, EBPL, ULK2, GNG4,
CENPW, HSPBAP1, NMB, NEB, SNX9, GRHL1, SCARA3, HSBP1, FMO4, SMAD2, HSD3B2, HNF4A, PRIM2, DDR1, CCPG1, RBBP8, FHL2, PPP1R3C, ANPEP, ECT2, CYP3A7, BCL2L11, HES1, GSN, ELOVL6,
SDC2, NOVA2, VCAN, ENTPD8, RSPRY1, ACBD7, MAST3, CTU2, SERPINB9, SDS, GARS1, PINK1, PCTP, BIN1, GRIK1, NF1, TGFBR3, CD4, GDF10, CBLL1, ERCC1, PURB, SH3YL1, AXIN1, PRKX,
NDUFB3, SPHK2, ASB13, KIFAP3, ADAMTS2, CFLAR, WNT4, MAFB, C1QB, AGO2, LRG1, ZEB2, KDELR3, PTPRK, ST3GAL5, TNNC1, SRXN1, OCLN, CYP4B1, SLC9A1, DCAF8, LAP3, SLC66A3, ME2, CELSR1,
WWC1, EFNA5, BET1L, DNAJB9, ACOX1, SLC27A2, SYNE1, ACAA1, OGA, MAP4K4, GK, MAP3K7, SOX18, NDUFS1, SPSB1, CDK7, LGALS1, UBE2C, NAMPT, SLC10A1, MIR134, PPP4R2, TMIE, CYP4A11, MCM6
